Triazolam
Homo sapiens, Enrichr library IDG Drug Targets 2022

Set type: protein targets of a drug or compound
Resource: https://drugcentral.org/

Genes (19):
CCKAR CYP3A4 GABRA1 GABRA2 GABRA3 GABRA4 GABRA5 GABRA6 GABRB1 GABRB2 GABRB3 GABRD GABRE GABRG1 GABRG2 GABRG3 GABRP GABRQ PTAFR
